# MHC class II protein binding

Organism: Xenopus laevis
Source: Gene Ontology annotations
Aspect: molecular function
Evidence codes: IEA electronic annotation

Binding to a major histocompatibility complex class II molecule; a set of molecules displayed on cell surfaces that are responsible for lymphocyte recognition and antigen presentation.

Genes annotated directly (2):
- cd74.S (CD74 molecule S homeolog): enables, IEA
- cd74.L (CD74 molecule L homeolog): enables, IEA

Identifier: GO:0042289
Synonyms: major histocompatibility complex class II binding
Parent terms: is a MHC protein binding
